Organism: Homo sapiens
Source: miEAA, miRWalk Pathways mature

microRNAs (88):
hsa-miR-34a-5p, hsa-miR-34c-5p, hsa-miR-103a-3p, hsa-miR-26a-5p, hsa-miR-9-5p, hsa-miR-20a-5p, hsa-miR-30a-5p, hsa-miR-107, hsa-miR-2110, hsa-miR-31-5p, hsa-miR-130b-5p, hsa-miR-326, hsa-miR-18a-3p, hsa-miR-100-5p, hsa-miR-98-5p, hsa-miR-155-5p, hsa-miR-449b-5p, hsa-miR-19b-3p, hsa-miR-141-3p, hsa-miR-1301-3p, hsa-miR-744-5p, hsa-miR-940, hsa-miR-124-3p, hsa-miR-145-5p, hsa-miR-221-3p,
hsa-miR-149-5p, hsa-miR-200c-3p, hsa-miR-21-5p, hsa-miR-324-3p, hsa-miR-29c-3p, hsa-miR-92a-3p, hsa-miR-375-3p, hsa-let-7b-5p, hsa-miR-18a-5p, hsa-miR-671-5p, hsa-miR-17-5p, hsa-miR-199b-5p, hsa-miR-25-3p, hsa-miR-106b-5p, hsa-miR-449a, hsa-miR-129-5p, hsa-miR-10b-5p, hsa-miR-181c-5p, hsa-miR-34b-3p, hsa-miR-222-3p, hsa-miR-181b-5p, hsa-let-7e-5p, hsa-miR-935, hsa-miR-144-3p, hsa-miR-23a-3p,
hsa-miR-196a-5p, hsa-miR-137-3p, hsa-miR-122-5p, hsa-miR-524-5p, hsa-miR-27b-3p, hsa-miR-484, hsa-miR-125b-5p, hsa-miR-93-3p, hsa-miR-215-5p, hsa-miR-769-5p, hsa-let-7c-5p, hsa-miR-32-5p, hsa-miR-181a-5p, hsa-miR-19a-3p, hsa-miR-296-3p, hsa-miR-335-5p, hsa-miR-206, hsa-miR-331-3p, hsa-miR-615-3p, hsa-miR-339-5p, hsa-miR-197-3p, hsa-miR-183-5p, hsa-miR-16-5p, hsa-miR-106a-5p, hsa-miR-192-5p,
hsa-miR-378a-3p, hsa-miR-562, hsa-miR-132-3p, hsa-miR-26b-5p, hsa-miR-23b-3p, hsa-miR-1-3p, hsa-miR-320a-3p, hsa-miR-203a-3p, hsa-miR-24-3p, hsa-miR-93-5p, hsa-miR-150-5p, hsa-miR-10a-5p, hsa-miR-17-3p

microRNA set: WP268 Notch Signaling Pathway
